Organism: Arabidopsis thaliana
Source: Gene Ontology annotations
Aspect: cellular component
Evidence codes: IBA biological aspect of ancestor; IEA electronic annotation

Genes annotated directly (3):
- SPO11-2 (sporulation 11-2): is active in, IBA
- ATSPO11-1 (Spo11/DNA topoisomerase VI, subunit A protein): is active in, IBA
- RHL2 (Spo11/DNA topoisomerase VI, subunit A protein): is active in, IBA

Genes annotated directly: located in, IEA (7):
ASY1 AT5G39770 BSH HD1 HDA6 MUS81 PSF2

Further genes annotated to more specific terms (113):
- 3xHMG-box1 (HMG (high mobility group) box protein)
- 3xHMG-box2 (HMG (high mobility group) box protein)
- AHP2
- ARP4 (actin-related protein 4)
- ARP5 (actin-related protein 5)
- ARP6 (actin-related protein 6)
- ARP9 (actin-related protein 9)
- AT1G02290 (uncharacterized protein)
- AT1G09060 (JmjC domain protein JMJ24)
- AT1G21610 (wound-responsive family protein)
- AT1G24200 (Paired amphipathic helix (PAH2) superfamily protein)
- AT1G33500 (tropomyosin)
- AT1G52530 (Hus1-like protein)
- AT1G52950 (Nucleic acid-binding, OB-fold-like protein)
- AT1G56460 (HIT zinc finger and PAPA-1-like domain-containing protein)
- AT1G60700 (SMAD/FHA domain-containing protein)
- AT1G70030 (Paired amphipathic helix (PAH2) superfamily protein)
- AT1G75530 (Forkhead-associated (FHA) domain-containing protein)
- AT1G77310 (wound-responsive family protein)
- AT2G05642 (Nucleic acid-binding, OB-fold-like protein)
- AT2G17930 (Phosphatidylinositol 3- and 4-kinase family protein with FAT domain-containing protein)
- AT2G30350 (Excinuclease ABC, C subunit, N-terminal)
- AT2G33793 (DNA ligase-like protein)
- AT2G47210 (myb-like transcription factor family protein)
- AT2G47350 (HIT zinc finger and PAPA-1-like domain-containing protein)
- AT3G02820 (zinc knuckle (CCHC-type) family protein)
- AT3G06660 (PAPA-1-like family protein / zinc finger (HIT type) family protein)
- AT3G28370 (spindle assembly checkpoint component)
- AT3G42660 (transducin family protein / WD-40 repeat family protein)
- AT3G45830
- AT3G49830 (P-loop containing nucleoside triphosphate hydrolases superfamily protein)
- AT3G51500 (uncharacterized protein)
- AT4G02720 (Ras-induced vulval development antagonist protein)
- AT4G18400 (uncharacterized protein)
- AT4G18490 (uncharacterized protein)
- AT4G19130 (Replication factor-A protein 1-like protein)
- AT4G24710 (pachytene checkpoint-like protein)
- AT4G30630 (uncharacterized protein)
- AT4G36080 (phosphotransferases/inositol or phosphatidylinositol kinase)
- AT4G38495 (chromatin-remodeling complex subunit)
- AT4G40030 (Histone superfamily protein)
- AT4G40040 (Histone superfamily protein)
- AT5G07810 (SNF2 domain-containing protein / helicase domain-containing protein / HNH endonuclease domain-containing protein)
- AT5G08450 (zinc finger CCCH domain protein)
- AT5G10980 (Histone superfamily protein)
- AT5G13950
- AT5G57910 (ribosomal RNA small subunit methyltransferase G)
- AT5G63960 (DNA polymerase delta subunit 1)
- AT5G67630 (P-loop containing nucleoside triphosphate hydrolases superfamily protein)
- ATIM (timeless family protein)
- BARD1 (breast cancer associated RING 1)
- BRCA1 (breast cancer susceptibility1)
- CHR11 (chromatin-remodeling protein 11)
- CHR18 (chromatin remodeling factor18)
- CUL1 (cullin 1)
- DMC1 (DNA repair (Rad51) family protein)
- DPB2 (DNA polymerase epsilon subunit B2)
- emb1967 (Forkhead-associated (FHA) domain-containing protein)
- EMB2813 (DNA primase, large subunit family)
- GAS41 (YEATS family protein)
- HEI10 (RING/U-box superfamily protein)
- HIRA (histone chaperone HIRA-like protein)
- ICU2 (DNA-directed DNA polymerase)
- INO80 (DNA helicase INO80-like protein)
- MBD6 (methyl-CPG-binding domain 6)
- MBD9 (methyl-CPG-binding domain 9)
- MRE11 (DNA repair and meiosis protein (Mre11))
- MSH4 (MUTS-like protein 4)
- MSH5 (MUTS-homologue 5)
- NF-YB11
- ORC1A (origin recognition complex 1)
- ORC1B (origin of replication complex 1B)
- ORC2 (origin recognition complex second largest subunit 2)
- ORC3 (origin recognition complex subunit 3)
- ORC4 (origin recognition complex subunit 4)
- ORC5 (origin recognition complex protein 5)
- ORC6 (origin recognition complex protein 6)
- PIE1 (SNF2 domain-containing protein / helicase domain-containing protein)
- POLA2 (DNA polymerase alpha 2)
- POLA3 (DNA primase POLA3)
- POLD2 (DNA polymerase delta small subunit)
- POLD3 (DNA-directed DNA polymerase)
- PSF1 (partner of SLD five 1)
- RAD50 (DNA repair-recombination protein (RAD50))
- RAD51 (RAS associated with diabetes protein 51)
- RAD9 (cell cycle checkpoint control protein family)
- REF6 (relative of early flowering 6)
- RIN1 (P-loop containing nucleoside triphosphate hydrolases superfamily protein)
- RPA1A (replication protein A 1A)
- RPA2 (replicon protein A2)
- RPA32B (Replication protein A, subunit RPA32)
- RPA70B (RPA70-kDa subunit B)
- RPA70C (Replication factor-A protein 1-like protein)
- RPA70D (Replication factor-A protein 1-like protein)
- SDG16 (SET domain protein 16)
- SDG29 (SET domain group 29)
- SEF (HIT-type Zinc finger family protein)
- SGA2 (ASF1 like histone chaperone)
- SLD5 (DNA replication protein-like protein)
- SNL1 (SIN3-like 1)
- SNL2 (SIN3-like 2)
- SNL3 (SIN3-like 3)
- SNL4 (SIN3-like 4)
- SNL5 (SIN3-like 5)
- SNL6 (paired amphipathic helix Sin3-like protein)
- SWC2 (DNA binding protein SWC2)
- TIL1 (DNA polymerase epsilon catalytic subunit)
- TIL2 (DNA polymerase epsilon catalytic subunit)
- UCH1 (Peptidase C12, ubiquitin carboxyl-terminal hydrolase 1)
- UCH2 (Peptidase C12, ubiquitin carboxyl-terminal hydrolase 1)
- YY1 (zinc finger (C2H2 type) family protein)
- ZYP1a (Myosin heavy chain-related protein)
- ZYP1b (Myosin heavy chain-related protein)

GO term: nuclear chromosome
A chromosome that encodes the nuclear genome and is found in the nucleus of a eukaryotic cell during the cell cycle phases when the nucleus is intact.
Identifier: GO:0000228
Parent terms: is a chromosome; part of nuclear lumen
Child terms with annotated genes: condensed nuclear chromosome (24); GINS complex (3); Swr1 complex (14); nuclear origin of replication recognition complex (7); epsilon DNA polymerase complex (4); nucleolar chromatin (9); Ino80 complex (27); Slx1-Slx4 complex (1); nuclear replication fork (21); Sin3-type complex (11); CMG complex (1)
